Gene list: Clotrimazole
Species: Homo sapiens
Database: Harmonizome dataset HMDB Metabolites of Enzymes
Description: A member of the class of imidazoles that is 1H-imidazole in which the hydrogen attached to a nitrogen is replaced by a monochlorotrityl group. (Chemical Entities of Biological Interest Ontology, CHEBI_3764)
Link: http://www.hmdb.ca/metabolites/HMDB01922
Set type: metabolite
Association: protein-metabolite associations by manual literature curation
Measurement: association by literature curation

Genes (8):
ADAM9, ATP5F1EP2, CYP2D6, ATP1B4, ATP5PB, CYP1A2, APP, CYP11A1
